Compound: oxindole i
Species: Homo sapiens
Database: DSigDB
Evidence: PubChem bioassay activity

Targets (3):
- STK16 (serine/threonine kinase 16)
- SLK (STE20 like kinase)
- MAP3K5 (mitogen-activated protein kinase kinase kinase 5)
